Kringle
Homo sapiens, Harmonizome dataset InterPro Predicted Protein Domain Annotations

Link: https://www.ebi.ac.uk/interpro/entry/IPR000001
Set type: protein domain
Association: protein-protein domain associations by sequence similarity to domain signatures
Measurement: association by computational motif search

Genes (16):
F12, F2, HABP2, HGF, HGFAC, KREMEN1, KREMEN2, MST1, MST1L, PIK3IP1, PLAT, PLAU, PLG, PRSS12, ROR1, ROR2
